Organism: Drosophila melanogaster
Source: FlyEnrichr library GO Biological Process GeneRIF Predicted zscore
Set type: genes predicted for the term from their co-expression with genes already linked to it

Genes (32):
- ADD1 (ADD domain-containing protein 1)
- ago (archipelago)
- Apc2 (Adenomatous polyposis coli 2)
- asl (asterless)
- asun (asunder)
- Cbp80 (cap binding protein 80)
- Cdc6 (Cell division cycle 6)
- CoRest (CoRest)
- Cul1 (Cullin 1)
- drosha (drosha)
- ebi (ebi)
- egg (eggless)
- FLASH (FLICE-associated huge protein)
- HDAC1 (Histone deacetylase 1)
- Hmr (Hybrid male rescue)
- mbt (mushroom bodies tiny)
- mof (males absent on the first)
- MRG15 (MORF-related gene 15)
- nito (spenito)
- pea (peanuts)
- pnut (peanut)
- polo (polo)
- polybromo (polybromo)
- Prp40 (pre-mRNA processing factor 40)
- Rox8 (Rox8)
- Sfmbt (Scm-related gene containing four mbt domains)
- Su(var)3-9 (Suppressor of variegation 3-9)
- SuUR (Suppressor of Under-Replication)
- tgo (tango)
- Top1 (Topoisomerase 1)
- Top2 (Topoisomerase 2)
- Utx (Utx histone demethylase)

Set: nucleus organization (GO:0006997)
